IMP 5'-nucleotidase activity (GO:0050483)
Mus musculus, miEAA, GO Annotations indirect mature

microRNAs (1):
mmu-miR-181a-5p
